Edwardsiella ictaluri 93-146: curated Gene Ontology annotations
Source: UniProt-GOA
Evidence codes: ISS sequence or structural similarity

transaldolase activity (molecular function, GO:0004801)
- tal (Transaldolase): enables, ISS

periplasmic space (cellular component, GO:0042597)
- aphA (Class B acid phosphatase): located in, ISS

plasma membrane (cellular component, GO:0005886)
- mscS (Small-conductance mechanosensitive channel): located in, ISS
